# GOBP_REGULATION_OF_VACUOLE_ORGANIZATION

Organism: Mus musculus
Source: MSigDB 2026.2.Mm, GO biological process

regulation of vacuole organization

Members (67):
- Anxa2 (annexin A2)
- Atg2a (autophagy related 2A)
- Atg7 (autophagy related 7)
- Atm (ataxia telangiectasia mutated)
- Becn1 (beclin 1, autophagy related)
- C9orf72 (C9orf72, member of C9orf72-SMCR8 complex)
- Chek2 (checkpoint kinase 2)
- Efnb1 (ephrin B1)
- Ehmt2 (euchromatic histone lysine N-methyltransferase 2)
- Elapor1 (endosome-lysosome associated apoptosis and autophagy regulator 1)
- Ephb2 (Eph receptor B2)
- Fez1 (fasciculation and elongation protein zeta 1)
- Fez2 (fasciculation and elongation protein zeta 2)
- Flcn (folliculin)
- Fnip1 (folliculin interacting protein 1)
- Gabarap (gamma-aminobutyric acid receptor associated protein)
- Grn (granulin)
- Ift20 (intraflagellar transport 20)
- Ift88 (intraflagellar transport 88)
- Igtp (interferon gamma induced GTPase)
- Irgm1 (immunity-related GTPase family M member 1)
- Irgm2 (immunity-related GTPase family M member 2)
- Laptm4b (lysosomal-associated protein transmembrane 4B)
- Lrrk2 (leucine-rich repeat kinase 2)
- Lrsam1 (leucine rich repeat and sterile alpha motif containing 1)
- Mcoln1 (mucolipin 1)
- Moap1 (modulator of apoptosis 1)
- Mtm1 (X-linked myotubular myopathy gene 1)
- Mtmr3 (myotubularin related protein 3)
- Mtor (mechanistic target of rapamycin kinase)
- Nupr1 (nuclear protein transcription regulator 1)
- Phf23 (PHD finger protein 23)
- Pikfyve (phosphoinositide kinase, FYVE type zinc finger containing)
- Pink1 (PTEN induced putative kinase 1)
- Pip4k2a (phosphatidylinositol-5-phosphate 4-kinase, type II, alpha)
- Pip4k2b (phosphatidylinositol-5-phosphate 4-kinase, type II, beta)
- Pip4k2c (phosphatidylinositol-5-phosphate 4-kinase, type II, gamma)
- Ppp3cb (protein phosphatase 3, catalytic subunit, beta isoform)
- Rab1b (RAB1B, member RAS oncogene family)
- Rab3gap1 (RAB3 GTPase activating protein subunit 1)
- Rab3gap2 (RAB3 GTPase activating protein subunit 2)
- Ralb (Ras like proto-oncogene B)
- Rnf186 (ring finger protein 186)
- Rnf5 (ring finger protein 5)
- Scfd1 (Sec1 family domain containing 1)
- Sec22b (SEC22 homolog B, vesicle trafficking protein)
- Sh3glb1 (SH3-domain GRB2-like B1 (endophilin))
- Smcr8 (Smith-Magenis syndrome chromosome region, candidate 8 homolog (human))
- Snx18 (sorting nexin 18)
- Snx30 (sorting nexin family member 30)
- Snx4 (sorting nexin 4)
- Snx7 (sorting nexin 7)
- Spns1 (SPNS lysolipid transporter 1, lysophospholipid)
- Sting1 (stimulator of interferon response cGAMP interactor 1)
- Tbc1d12 (TBC1D12: TBC1 domain family, member 12)
- Tbc1d14 (TBC1 domain family, member 14)
- Tfeb (transcription factor EB)
- Tmem106b (transmembrane protein 106B)
- Tmem39a (transmembrane protein 39a)
- Trex1 (three prime repair exonuclease 1)
- Trim32 (tripartite motif-containing 32)
- Ubqln2 (ubiquilin 2)
- Ulk1 (unc-51 like kinase 1)
- Usp33 (ubiquitin specific peptidase 33)
- Wdr45 (WD repeat domain 45)
- Wipi1 (WD repeat domain, phosphoinositide interacting 1)
- Ywhaz (tyrosine 3-monooxygenase/tryptophan 5-monooxygenase activation protein, zeta polypeptide)

Exact source: GO:0044088
